Gene set: HP_TOE_DEFORMITY
Species: Homo sapiens
Database: MSigDB 2026.2.Hs, Human Phenotype Ontology
Description: Toe deformity. Abnormal positioning of toe phalanges. Deformities of the lesser toes often occur gradually, though they can be brought on by trauma. The main adult sagittal plane deformities consist of claw toes, hammer toes and mallet toes. Axial plane deformities include crossover toes. [PMID:28461920]
Exact source: HP:0034398

Members (155):
AARS1, ACTB, ADCY6, AEBP1, ALPK3, ARHGAP19, ARX, ASXL1, ATN1, ATP6V1E1, ATXN7L3, BCOR, BLTP1, BMPER, BORCS8, BPTF, BSCL2, CCDC22, CCDC47, CDC42, CHCHD10, CHP1, CHST11, COA7, COX18,
CPLX1, CPT1C, CREBBP, CTU2, DARS2, DCAF8, DDX6, DHCR7, DLK1, DOT1L, EBP, EGR2, EP300, ERI1, ESAM, ESCO2, EXT2, EZH2, FBN1, FEM1B, FGFR2, FXN, GARS1, GBF1, GDAP1,
GDF6, GJA5, GJA8, GLI3, GNB4, GNPNAT1, GTF3C3, HARS1, HNRNPK, HSD17B4, HUWE1, IFT140, INF2, INTS1, INTS8, ITPR3, KAT6A, KAT8, KIF1B, LMNA, LRSAM1, MAD1L1, MAPK1, MED12, MED16,
MED25, MEG3, MFN2, MORC2, MPV17, MPZ, MYH3, MYH8, MYOD1, NDRG1, NEFL, NEK9, NRCAM, OTUD6B, PAN2, PCGF2, PDXK, PDZD8, PEX7, PHYH, PIEZO2, PLEKHG5, PMP2, PMP22, PPP1R21,
PRX, PTBP1, PUF60, RAB11B, RAB3GAP1, RAB3GAP2, RAB7A, REEP1, RNU4-2, RNU5B-1, RSPRY1, RTL1, RTN2, SACS, SBF2, SETBP1, SF3B4, SH3TC2, SIGMAR1, SIN3A, SLC35A3, SLC35C1, SLC6A1, SLC6A11, SLC6A9,
SMAD4, SNRPN, SOD1, SOX5, SPART, SPTAN1, SYT2, TBCB, TBCK, TCF4, TELO2, THOC6, TMCO1, TMEM260, TMEM94, TOP2B, TOR1A, TPM2, TRAF7, TRPV4, UBE2A, UGGT1, USP9X, VCP, VRK1,
WIPI2, WSB2, XYLT2, ZFX, ZNF407
